Organism: Mus musculus
Source: Rat Genome Database disease ontology annotations
Evidence codes: IAGP association of genotype and phenotype; ISO sequence orthology

Genes annotated directly (3):
- Pex5 (peroxisomal biogenesis factor 5): ISO from ClinVar PMID:25741868
- Fancd2os (Fancd2 opposite strand): ISO from ClinVar PMID:11239453
- Fancd2: IAGP from MouseDO; ISO from OMIM; ISO from ClinVar PMID:11239453

Disease: Fanconi anemia complementation group D2
A Fanconi anemia that has material basis in compound heterozygous or homozygous mutation in the FANCD2 gene on chromosome 3p25.
Identifier: DOID:0111083
Synonyms: FA4; FACD; FAD2; FANCD; FANCD2; Fanconi anemia, complementation group D
Parent terms: is a autosomal recessive disease; is a Fanconi anemia
